# SNARE complex

Organism: Caenorhabditis elegans
Source: Gene Ontology annotations
Aspect: cellular component
Evidence codes: IBA biological aspect of ancestor; IEA electronic annotation

A protein complex involved in membrane fusion; a stable ternary complex consisting of a four-helix bundle, usually formed from one R-SNARE and three Q-SNAREs with an ionic layer sandwiched between hydrophobic layers. One well-characterized example is the neuronal SNARE complex formed of synaptobrevin 2, syntaxin 1a, and SNAP-25.

Genes annotated directly (1):
- ric-4 (Synaptosomal-associated protein): part of, IBA; IEA

Genes annotated directly: part of, IBA (27):
snb-2, syx-16, syx-7, syx-18, snap-29, memb-2, syx-3, aex-4, vti-1, cpx-1, gos-28, snb-1, ykt-6, syx-4, snb-6, syx-5, unc-64, sec-20, snb-5, vamp-8, syx-17, memb-1, snb-7, vamp-7, syx-2,
use-1, sec-22

Identifier: GO:0031201
Parent terms: is a membrane protein complex; part of cytoplasm
